# negative regulation of hippo signaling

Organism: Xenopus tropicalis
Source: Gene Ontology annotations
Aspect: biological process
Evidence codes: IBA biological aspect of ancestor; ISS sequence or structural similarity

Any process that stops, prevents, or reduces the frequency, rate or extent of hippo signaling.

Genes annotated directly (1):
- sike1 (suppressor of IKBKE 1): acts upstream of or within, ISS

Genes annotated directly: involved in, IBA (6):
- dlg5 (discs large homolog 5)
- limd1 (LIM domains containing 1)
- slmap (sarcolemma associated protein)
- strip1 (striatin interacting protein 1)
- strip2 (striatin interacting protein 2)
- wtip (WT1 interacting protein)

Identifier: GO:0035331
Synonyms: negative regulation of hippo signaling pathway
Parent terms: is a regulation of hippo signaling; is a negative regulation of intracellular signal transduction
Regulates: negatively regulates hippo signaling
